ZNF680 (zinc finger protein 680)
Homo sapiens, ChEA3 tissue library, heart

Content: genes co-expressed with the factor in samples of this tissue

Co-expressed genes (300):
CRPPA, RICTOR, LNPEP, N4BP2L2, ZNF780B, DENND1B, ZC3H12C, MORC3, CPEB3, TRPM7, CEP85L, RNF180, FAM135A, MKLN1, ZBTB25, SNX13, ZYG11B, ZNF91, ZNF248, NHLRC2, DMD, ARHGAP5, FNIP1, SFMBT2, ZNF546,
FGD4, UBR3, ABCC9, ZNF615, NLRC3, ZNF17, ABCA5, LPP, PRKAA2, AFG1L, NFIA, DPH6, HERC1, ZNF333, PHC3, MYO9A, PLD1, TMEM170B, CCDC7, VWA8, INO80D, ZNF283, APPL1, PAG1, ZDHHC15,
GPR155, ZFYVE16, ZNF791, NR3C2, GAS2, ATP8B4, FRY, ICA1L, FBXW7, ZBTB20, GDAP2, ZNF772, VPS8, PIK3CA, ZNF483, ZNF527, NAPG, PTPDC1, AGTPBP1, ATP8A1, OPA1, ZNF570, STK3, AKAP6, SETDB2,
KLHL24, AGO3, KRABD2, ASH1L, CTNNA3, HTN3, PPARGC1B, MINDY2, SCN7A, ZNF37A, NCOA2, VCPIP1, ZNF562, LCLAT1, ZNF684, ZNF44, HYCC2, FAM76A, TENT5A, GK5, CEP350, SPG11, FILIP1, HECTD1, BTBD8,
C6orf163, MAP3K2, ZNF41, ZNF181, ZNF728, TRAF6, ZNF585B, ZNF595, MICU3, TMEM106B, GLIPR1L2, KATNAL1, POLK, FCHO2, SFMBT1, ANK2, TMEM67, DYRK1A, EFCAB6, MRPS30, DENND4C, ARMC2, TUBE1, HIPK3, SOS2,
DPY19L1P1, PGR, PPARGC1A, DST, MTMR9, SYDE2, TMEM212, TCP11L2, FAABTP, CDKL5, ZNF619, PCNX1, CUL5, BKGD, ASXL2, TRMT9B, TNNI3K, ZNF844, QTMAN, SAR1B, ZNF563, HOMER1, GABRB1, DDX60L, TDRD3,
PAIP2B, DDX60, FOXN2, FBXL3, PCDH9, ATAD2B, MTO1, ESRRG, TNRC6B, HECW2, ZNF559, ATE1, KRABD5, RAPGEF2, ZBTB10, ZNF81, FBXO3, DOP1A, MRPL42, RASAL2, ZNF776, MPDZ, ZBTB43, OTULIN, KLF12,
ZBTB44, VPS13C, ZNF132, RAB33B, AKAP9, ZFX, KIF1B, ZNF141, RORA, ZNF790, REV3L, XIAP, SIDT1, NFIB, ZNF543, PDE4D, APC, C9orf72, ARFGEF2, MAS1, ZNF493, TTC21B, ZNF208, LTN1, TMOD2,
DPY19L2P1, KLRD1, EFCAB13, BIRC6, SLC16A7, ITCH, CNKSR3, CLK4, AKAP11, PPARA, ZNF429, MLH3, NDUFS1, RBMS3, USP45, LIN7A, DPY19L2, FBXL17, ZNF577, ZEB2, IKZF2, GSAP, BDP1, LYRM7, PEX13,
YOD1, SMARCA2, SECISBP2L, PPP1R9A, TRAPPC8, PURA, FASTKD2, METTL25, LAMA2, DPP8, RALGAPA1, ABCA10, SLC9C1, ARHGEF12, CEP192, PDE12, ARFGEF1, SENP7, MTPAP, UBR2, GVINP1, FEM1C, ARMC8, GCFC2, LRRC57,
MFN1, MYCBP2, ZNF26, SCAF11, DDX10P1, EXOC6B, SLC25A16, RP11-849F2.7, PLCL1, CRYBG3, AP5M1, SP4, GTPBP10, IBTK, UBN2, NCKAP5, PTPN20, TBC1D32, ZNF431, ASB3, BRD10, SETX, ASB11, SLK, AGBL3,
SPATA6, LONP2, PTPRM, PTCD2, ZSCAN30, AMD1P3, UBR1, ACSS3, VPS13D, ZMYM6, STAM2, MGAT4A, ARHGAP12, CPEB4, STOX2, RASSF9, ZNF781, CNOT6L, KRIT1, RP11-709A23.2, USP46, PLCL2, DGKE, SGCD, SMG1P3
